# intrinsic apoptotic signaling pathway by p53 class mediator

Organism: Mus musculus
Source: Gene Ontology annotations
Aspect: biological process
Evidence codes: IBA biological aspect of ancestor; IDA direct assay; IEA electronic annotation; IGI genetic interaction; IMP mutant phenotype; ISO sequence orthology; ISS sequence or structural similarity

The series of molecular signals in which an intracellular signal is conveyed to trigger the apoptotic death of a cell. The pathway is induced by the cell cycle regulator phosphoprotein p53, or an equivalent protein, and ends when the execution phase of apoptosis is triggered.

Genes annotated directly (24):
- Wwox (WW domain-containing oxidoreductase): acts upstream of or within, IGI with Trp53 PMID:11058590
- Trp53bp2 (transformation related protein 53 binding protein 2): involved in, ISS; IBA; ISO
- Pou4f1 (POU domain, class 4, transcription factor 1): involved in, IMP PMID:17145718
- Casp6 (caspase 6): involved in, ISS; IEA; ISO
- Bax (BCL2-associated X protein): acts upstream of or within, IMP PMID:10479688
- Ppp1r13b (protein phosphatase 1, regulatory subunit 13B): involved in, ISS; IBA; IEA; ISO
- Ifi207 (interferon activated gene 207): involved in, ISO
- Pml (promyelocytic leukemia): acts upstream of or within, IMP PMID:14992722
- Jmy (junction-mediating and regulatory protein): acts upstream of or within, IDA PMID:10518217 | involved in, IBA
- E2f1 (E2F transcription factor 1): acts upstream of or within, IDA PMID:11095619
- Eda2r (ectodysplasin A2 receptor): acts upstream of or within, IGI with Trp53 PMID:20434500
- Perp (PERP, TP53 apoptosis effector): acts upstream of or within, IDA PMID:10733530
- Pmaip1 (phorbol-12-myristate-13-acetate-induced protein 1): involved in, IMP PMID:14500851; ISO
- Ercc2 (excision repair cross-complementing rodent repair deficiency, complementation group 2): acts upstream of or within, IMP PMID:18545656
- Stk11 (serine/threonine kinase 11): involved in, ISS; IEA; ISO
- Fhit (fragile histidine triad gene): involved in, ISS; IBA; ISO
- E2f2 (E2F transcription factor 2): acts upstream of or within, IDA PMID:11095619
- Hint1 (histidine triad nucleotide binding protein 1): involved in, ISS; IEA; ISO
- Trp53 (transformation related protein 53): acts upstream of or within, IDA PMID:12135983; IDA (occurs in fibroblast) PMID:16107883; IGI with Eda2r PMID:20434500 | involved in, IEA; ISO
- Zfp385b (zinc finger protein 385B): involved in, ISS; ISO
- Pou4f2 (POU domain, class 4, transcription factor 2): involved in, IMP PMID:17145718
- Bbc3 (BCL2 binding component 3): acts upstream of or within, ISO PMID:11463391
- Shisa5 (shisa family member 5): acts upstream of or within, IMP PMID:12135983
- Ddx5 (DEAD box helicase 5): involved in, ISS; ISO

Genes annotated directly: involved in, IEA; ISO (5):
Bok Mybbp1a Pdk2 Pycard Rrp8

Further genes annotated to more specific terms (26):
- Msh2 (mutS homolog 2)
- Ep300 (E1A binding protein p300)
- Cdip1 (cell death inducing Trp53 target 1)
- Ppp2r5c (protein phosphatase 2, regulatory subunit B', gamma)
- Hipk1 (homeodomain interacting protein kinase 1)
- Dyrk2 (dual-specificity tyrosine phosphorylation regulated kinase 2)
- Cdkn1a (cyclin dependent kinase inhibitor 1A)
- Snw1 (SNW domain containing 1)
- Ddit4 (DNA-damage-inducible transcript 4)
- Nupr1 (nuclear protein transcription regulator 1)
- Chek2 (checkpoint kinase 2)
- Ifi204 (interferon activated gene 204)
- Hipk2 (homeodomain interacting protein kinase 2)
- Trp63 (transformation related protein 63)
- Topors (topoisomerase I binding, arginine/serine-rich)
- Sirt1 (sirtuin 1)
- Rps27l (ribosomal protein S27-like)
- Trp73 (transformation related protein 73)
- Tmem109 (transmembrane protein 109)
- Usp28 (ubiquitin specific peptidase 28)
- Phlda3 (pleckstrin homology like domain, family A, member 3)
- Brca2 (breast cancer 2, early onset)
- Aen (apoptosis enhancing nuclease)
- Bag6 (BCL2-associated athanogene 6)
- Atad5 (ATPase family, AAA domain containing 5)
- Bcl3 (B cell leukemia/lymphoma 3)

Identifier: GO:0072332
Synonyms: intrinsic apoptotic signaling pathway by signal transduction by p53 class mediator
Parent terms: is a signal transduction by p53 class mediator; is a intrinsic apoptotic signaling pathway
Child terms with annotated genes: intrinsic apoptotic signaling pathway in response to DNA damage by p53 class mediator (32)
